# ZNF730 (zinc finger protein 730)

Organism: Homo sapiens
Source: ChEA3 tissue library, skin
Content: genes co-expressed with the factor in samples of this tissue

Co-expressed genes (300):
WNK3 RP5-1155K23.4 CECR2 NR6A1 BNIP3P9 SALL4 LIN28A ACVR2B TRIM71 TET1 LIN28B JAKMIP2 ANKRD18CP CTD-2561J22.2 USP44 L1TD1 CRIP3 TEX15 NANOG ZNF678 GRID2 ZNF724 MSH2 AC124312.1 ZNF92
ZNF93 ZFP42 IGF2BP1 BEND4 STRBP ZNF525 SINHCAF ADAMTS20 DNMT3B JARID2 ZNF850 JADE1 DNA2 UNC5D CNTNAP2 ADD2 SEPHS1 VASH2 TUNAR GABRB3 MED12L NLN PROKR1 H2BC6 PSIP1
CRIPTO RIMS4 TAFA4 H1-6 PCYT1B H2BC14 FAM169A HELLS KLKB1 ZNF732 NMRK2 SNRPN CAMKV POLR3G ZNF714 H2BC9 SALL2 ZNF90 ARID3B CRYGEP ZIC5 PAK1 MDN1 AASS APELA
BNIP3P22 TERF1 VRTN GABRA5 H1-3 GPR63 GRPR KCNG3 PHC1 DGKK SYT4 CALB1 OTX2 FZD5 ZNF462 IL17RD DPPA4 BUB1B VWDE KLHL23 TMEM132B RP11-520B13.8 RP11-554D14.2 IGF2BP3 SMARCA5
ADCY2 PRDM14 H2BC10 RP11-277E18.2 KIF5C RP11-524C21.1 SYT1 PIPOX NAP1L3 RP11-478C6.6 ZNF589 PIM2 SEMA6A PRM1 ZNF826P LARP7 TUBB2B RAB3C RCOR2 RP11-255A11.4 MSANTD3-TMEFF1 STK26 HTR2C CALCR GALNT17
DCP2 H2BC7 RASL11B AC027612.4 RAB17 TMEM178B KIF1A ZNF695 SYT6 PHC1P1 SET G3BP1 ZNF121 PDE9A ZIC3 ADGRV1 KLHDC7A RIT2 ZNF738 ANOS1 PHF21B TRIM24 NKAIN1 QTRT1P1 CBX2
MSH6 ZDHHC22 H1-5 ATCAY ZDHHC19 UNC13A USP9X JPH3 CHAF1A N4BP3 H2AC12 OGDHL CACNA1I H4C6 ZNF253 ARHGAP19 UGP2 SP4 PCDHAC1 YBX2 SCG3 LIG3 RP11-420K14.3 PDZD4 KBTBD8
H3C6 H3C11 NANOGP8 USP28 H2AC8 H2BC5 KDM5B CHD7 RP11-168P6.2 ZSCAN2 XRCC5 SLC2A3 IGSF21 MATR3 H2BC8 ZNF483 GFPT2 LL0XNC01-16G2.1 LRRC3B CNMD H4C9 SCN4A CHST4 NLGN4X H2AC7
ZNF876P RPL39L PURG ZNF551 PODXL CBS CENPVL1 RP11-141O19.1 NFE2L3 FAM131B BLM NDUFB8P1 KLHL7 CALN1 KIRREL2 NUDT10 ANKRD34B WDHD1 CDCA7L ACLY FZD3 N4BP2 H2BC17 GULP1 RP1-302G2.5
RP11-114H24.2 ORC1 AF165138.7 RIMS3 KNOP1 FREM2 SEMG1 CD24 HAUS6 FGFR4 PRSS45P SLC7A3 ZSCAN10 MYCLP1 ZIC2 SNAI3 SYN3 ABHD12B F11 CEBPZ FNBP1L CD200 KDM6A H3C12 MTND2P14
H2AC17 CENPU PCDHA11 KDM1A ZNF43 HLA-DPB2 PIF1 FAM124A ZNF423 SUPT20HL2 LA16C-349E11.1 BRCA2 ZNF649 GLDC RP11-313J2.1 MIS18BP1 PFAS RP11-240B13.2 SELENOV PROM1 ANAPC1 ZNF107 B3GALT1 ATAD5 RP11-397K18.1
ALPK3 HIP1 SCAMP5 PAWR PCDH11X CPSF6 LCK MT1H CGNL1 RP11-216F5.1 RIMKLA HTR7 TACR3 FAM220CP RAB39A JMJD1C DCAF12L1 C13orf42 NASP RAB11FIP4 HSP90AB1 UGT3A1 PIWIL2 LHFPL4 RMI2
